GO term: methylarsonate reductase activity
Species: Mus musculus
Database: Gene Ontology annotations
Description: Catalysis of the reaction: 2 glutathione + H+ + methylarsonate = glutathione disulfide + H2O + methylarsonous acid.
Identifier: GO:0050610
Parent terms: is a oxidoreductase activity, acting on phosphorus or arsenic in donors, disulfide as acceptor
Aspect: molecular function
Evidence codes: IEA electronic annotation; ISS sequence or structural similarity

Genes annotated directly (2):
- Gsto1 (glutathione S-transferase omega 1): enables, IEA
- Gsto2 (glutathione S-transferase omega 2): enables, IEA; ISS
